Organism: Bos taurus
Source: Gene Ontology annotations
Aspect: biological process
Evidence codes: IEA electronic annotation

Genes annotated directly (1):
- SLC38A2 (solute carrier family 38 member 2): involved in, IEA

GO term: cellular response to arsenite(3-)
Any process that results in a change in state or activity of a cell (in terms of movement, secretion, enzyme production, gene expression, etc.) as a result of an arsenite(3-) stimulus.
Identifier: GO:1903841
Parent terms: is a cellular response to arsenic-containing substance; is a cellular response to oxygen-containing compound; is a response to arsenite(3-)
